Organism: Homo sapiens
Source: Enrichr library HuBMAP ASCT plus B augmented w RNAseq Coexpression
Set type: marker genes of a cell type
Resource: https://hubmapconsortium.github.io/ccf-asct-reporter/

Genes (111):
- AIF1 (allograft inflammatory factor 1)
- ALDH2 (aldehyde dehydrogenase 2 family member)
- AOAH (acyloxyacyl hydrolase)
- AQP9 (aquaporin 9)
- BATF3 (basic leucine zipper ATF-like transcription factor 3)
- BIN2 (bridging integrator 2)
- C1orf162 (chromosome 1 open reading frame 162)
- C1orf54 (chromosome 1 open reading frame 54)
- C1QA (complement C1q A chain)
- CCR1 (C-C motif chemokine receptor 1)
- CCR5 (C-C motif chemokine receptor 5)
- CD14 (CD14 molecule)
- CD1C (CD1c molecule)
- CD300A (CD300a molecule)
- CD300C (CD300c molecule)
- CD300LB (CD300 molecule like family member b)
- CD300LF (CD300 molecule like family member f)
- CD4 (CD4 molecule)
- CD48 (CD48 molecule)
- CD53 (CD53 molecule)
- CD74 (CD74 molecule)
- CD86 (CD86 molecule)
- CD93 (CD93 molecule)
- CLEC10A (C-type lectin domain containing 10A)
- CLEC12A (C-type lectin domain family 12 member A)
- CLEC4A (C-type lectin domain family 4 member A)
- CLEC7A (C-type lectin domain containing 7A)
- CLEC9A (C-type lectin domain containing 9A)
- CPVL (carboxypeptidase vitellogenic like)
- CSF1R (colony stimulating factor 1 receptor)
- CSF2RB (colony stimulating factor 2 receptor subunit beta)
- CSF3R (colony stimulating factor 3 receptor)
- CTSH (cathepsin H)
- CTSS (cathepsin S)
- CYBB (cytochrome b-245 beta chain)
- CYTH4 (cytohesin 4)
- DNASE1L3 (deoxyribonuclease 1L3)
- DOK2 (docking protein 2)
- FCER1A (Fc epsilon receptor Ia)
- FCER1G (Fc epsilon receptor Ig)
- FCGR2B (Fc gamma receptor IIb)
- FCGR2C (Fc gamma receptor IIc (gene/pseudogene))
- FCGR3A (Fc gamma receptor IIIa)
- FGD2 (FYVE, RhoGEF and PH domain containing 2)
- FGL2 (fibrinogen like 2)
- FGR (FGR proto-oncogene, Src family tyrosine kinase)
- FOLR2 (folate receptor beta)
- GIMAP4 (GTPase, IMAP family member 4)
- GIMAP5 (GTPase, IMAP family member 5)
- GIMAP8 (GTPase, IMAP family member 8)
- GSN (gelsolin)
- HAVCR2 (hepatitis A virus cellular receptor 2)
- HCK (HCK proto-oncogene, Src family tyrosine kinase)
- HK3 (hexokinase 3)
- HLA-DMA (major histocompatibility complex, class II, DM alpha)
- HLA-DMB (major histocompatibility complex, class II, DM beta)
- HLA-DPA1 (major histocompatibility complex, class II, DP alpha 1)
- HLA-DPB1 (major histocompatibility complex, class II, DP beta 1)
- HLA-DQA1 (major histocompatibility complex, class II, DQ alpha 1)
- HLA-DQB1 (major histocompatibility complex, class II, DQ beta 1)
- HLA-DRA (major histocompatibility complex, class II, DR alpha)
- HLA-DRB1 (major histocompatibility complex, class II, DR beta 1)
- HLA-DRB3 (major histocompatibility complex, class II, DR beta 3)
- IGSF6 (immunoglobulin superfamily member 6)
- IL10RA (interleukin 10 receptor subunit alpha)
- IRF8 (interferon regulatory factor 8)
- ITGAM (integrin subunit alpha M)
- ITGAX (integrin subunit alpha X)
- ITGB2 (integrin subunit beta 2)
- JAML (junction adhesion molecule like)
- LAPTM5 (lysosomal protein transmembrane 5)
- LCP2 (lymphocyte cytosolic protein 2)
- LGALS2 (galectin 2)
- LGALS9 (galectin 9)
- LILRA1 (leukocyte immunoglobulin like receptor A1)
- LILRB1 (leukocyte immunoglobulin like receptor B1)
- LILRB2 (leukocyte immunoglobulin like receptor B2)
- LILRB4 (leukocyte immunoglobulin like receptor B4)
- LRRC25 (leucine rich repeat containing 25)
- LST1 (leukocyte specific transcript 1)
- LY86 (lymphocyte antigen 86)
- LYZ (lysozyme)
- MNDA (myeloid cell nuclear differentiation antigen)
- MPEG1 (macrophage expressed 1)
- MS4A14 (membrane spanning 4-domains A14)
- MS4A4A (membrane spanning 4-domains A4A)
- MS4A6A (membrane spanning 4-domains A6A)
- MS4A7 (membrane spanning 4-domains A7)
- MYO1F (myosin IF)
- NCF1 (neutrophil cytosolic factor 1)
- NCF1B (neutrophil cytosolic factor 1B (pseudogene))
- NCF1C (neutrophil cytosolic factor 1C (pseudogene))
- NCF2 (neutrophil cytosolic factor 2)
- NCF4 (neutrophil cytosolic factor 4)
- NFAM1 (NFAT activating protein with ITAM motif 1)
- P2RY13 (purinergic receptor P2Y13)
- PARVG (parvin gamma)
- PECAM1 (platelet and endothelial cell adhesion molecule 1)
- PLEK (pleckstrin)
- RGCC (regulator of cell cycle)
- RNASE6 (ribonuclease A family member 6)
- SASH3 (SAM and SH3 domain containing 3)
- SIGLEC1 (sialic acid binding Ig like lectin 1)
- SIGLEC7 (sialic acid binding Ig like lectin 7)
- SIGLEC9 (sialic acid binding Ig like lectin 9)
- SPI1 (Spi-1 proto-oncogene)
- TFEC (transcription factor EC)
- TLR8 (toll like receptor 8)
- TYROBP (transmembrane immune signaling adaptor TYROBP)
- VSIG4 (V-set and immunoglobulin domain containing 4)
- WDFY4 (WDFY family member 4)

Gene set: Conventional Dc (id:134)
